# intestine

Organism: Mus musculus
Source: TISSUES (Jensen lab), knowledge channel; confidence from 1 to 5
Aspect: BrendaTissueOBO

The tubular part of the alimentary canal that extends from the stomach to the anus.

Genes annotated directly: confidence 4, UniProtKB-RC (9):
- Tacr2 (tachykinin receptor 2)
- Mogat1 (monoacylglycerol O-acyltransferase 1)
- Col13a1 (collagen, type XIII, alpha 1)
- Rbp2 (retinol binding protein 2, cellular)
- Pcsk5 (proprotein convertase subtilisin/kexin type 5)
- Cep350 (centrosomal protein 350)
- Clca1 (chloride channel accessory 1)
- Tacr1 (tachykinin receptor 1)
- Itga9 (integrin alpha 9)

Further genes annotated to more specific terms (147):
- Fam3d (FAM3 metabolism regulating signaling molecule D)
- Sumo3 (small ubiquitin-like modifier 3)
- Rp2 (retinitis pigmentosa 2 homolog)
- Mrpl42 (mitochondrial ribosomal protein L42)
- Rab5a (RAB5A, member RAS oncogene family)
- Reg3b (regenerating islet-derived 3 beta)
- Eif1ad (eukaryotic translation initiation factor 1A domain containing)
- Srpra (signal recognition particle receptor alpha)
- Shisa5 (shisa family member 5)
- Gnpnat1 (glucosamine-phosphate N-acetyltransferase 1)
- Prpsap1 (phosphoribosyl pyrophosphate synthetase-associated protein 1)
- Trex1 (three prime repair exonuclease 1)
- Pigm (phosphatidylinositol glycan anchor biosynthesis, class M)
- Tada3 (transcriptional adaptor 3)
- Cdc42ep4 (CDC42 effector protein 4)
- Mga (MAX gene associated)
- Apeh (acylpeptide hydrolase)
- Eif4g3 (eukaryotic translation initiation factor 4 gamma, 3)
- Gapdh (glyceraldehyde-3-phosphate dehydrogenase)
- Tomm22 (translocase of outer mitochondrial membrane 22)
- Thap7 (THAP domain containing 7)
- Ufm1 (ubiquitin-fold modifier 1)
- Herc4 (hect domain and RLD 4)
- Rassf7 (Ras association (RalGDS/AF-6) domain family (N-terminal) member 7)
- Mrps34 (mitochondrial ribosomal protein S34)
- Ptprr (protein tyrosine phosphatase receptor type R)
- Pmp22 (peripheral myelin protein 22)
- Plekha3 (pleckstrin homology domain containing A3)
- Mrgprf (MAS-related GPR, member F)
- Pfdn2 (prefoldin 2)
- Atg4d (autophagy related 4D, cysteine peptidase)
- Icos (inducible T cell co-stimulator)
- Cldn3 (claudin 3)
- Nox1 (NADPH oxidase 1)
- Acot7 (acyl-CoA thioesterase 7)
- Vrk3 (vaccinia related kinase 3)
- Npc2 (NPC intracellular cholesterol transporter 2)
- Cwf19l2 (CWF19 like cell cycle control factor 2)
- Ugt1a1 (UDP glucuronosyltransferase 1 family, polypeptide A1)
- Tmsb10 (thymosin beta 10)
- Atp5mg (ATP synthase membrane subunit g)
- Tom1 (target of myb1 trafficking protein)
- Plac8 (placenta-specific 8)
- Il17re (interleukin 17 receptor E)
- Zdhhc1 (zinc finger, DHHC domain containing 1)
- Hsd17b12 (hydroxysteroid (17-beta) dehydrogenase 12)
- Gale (galactose-4-epimerase, UDP)
- Sprr2a1 (small proline-rich protein 2A1)
- Rpl37 (ribosomal protein L37)
- Ormdl3 (ORM1-like 3 (S. cerevisiae))
- Ptprcap (protein tyrosine phosphatase receptor type C polypeptide-associated protein)
- Traf5 (TNF receptor-associated factor 5)
- Serinc2 (serine incorporator 2)
- Mrpl24 (mitochondrial ribosomal protein L24)
- Ndufb2 (NADH:ubiquinone oxidoreductase subunit B2)
- Tmsb10b (thymosin beta 10b)
- Fhl1 (four and a half LIM domains 1)
- Pepf (pepsinogen F)
- Nek6 (NIMA (never in mitosis gene a)-related expressed kinase 6)
- Mknk2 (MAP kinase-interacting serine/threonine kinase 2)
- Madcam1 (mucosal vascular addressin cell adhesion molecule 1)
- Rpl10-ps3 (ribosomal protein L10, pseudogene 3)
- Ppp1r1b (protein phosphatase 1, regulatory inhibitor subunit 1B)
- Mtch2 (mitochondrial carrier 2)
- Eif4ebp2 (eukaryotic translation initiation factor 4E binding protein 2)
- Sprr2a2 (small proline-rich protein 2A2)
- Sycn (syncollin)
- Slc25a46 (solute carrier family 25, member 46)
- Klf5 (Kruppel-like transcription factor 5)
- Pyy (peptide YY)
- Cnot12 (CCR4-NOT transcription complex subunit 12)
- Sprr2a3 (small proline-rich protein 2A3)
- Kdm5c (lysine demethylase 5C)
- Csgalnact1 (chondroitin sulfate N-acetylgalactosaminyltransferase 1)
- Nob1 (NIN1/RPN12 binding protein 1 homolog)
- Ndufs7 (NADH:ubiquinone oxidoreductase core subunit S7)
- Slc13a2 (solute carrier family 13 (sodium-dependent dicarboxylate transporter), member 2)
- Mall (mal, T cell differentiation protein-like)
- Tppp3 (tubulin polymerization-promoting protein family member 3)
- Cgref1 (cell growth regulator with EF hand domain 1)
- Pam16l (presequence translocase associated motor 16 like)
- Aqp4 (aquaporin 4)
- Mtrf1 (mitochondrial translational release factor 1)
- Pes1 (pescadillo ribosomal biogenesis factor 1)
- Bmp7 (bone morphogenetic protein 7)
- Clec14a (C-type lectin domain family 14, member a)
- Syap1 (synapse associated protein 1)
- Sfi1 (Sfi1 homolog, spindle assembly associated (yeast))
- Zcchc9 (zinc finger, CCHC domain containing 9)
- Ca8 (carbonic anhydrase 8)
- Rpl10 (ribosomal protein L10)
- S100a6 (S100 calcium binding protein A6 (calcyclin))
- Gpa33 (glycoprotein A33 transmembrane)
- Reep3 (receptor accessory protein 3)
- Pam16 (presequence translocase-asssociated motor 16)
- Zbtb3 (zinc finger and BTB domain containing 3)
- Pllp (plasma membrane proteolipid)
- Dhrs3 (dehydrogenase/reductase 3)
- Fabp2 (fatty acid binding protein 2, intestinal)
- Insl5 (insulin-like 5)
- Cdx2 (caudal type homeobox 2)
- Etfa (electron transferring flavoprotein, alpha polypeptide)
- Ubxn6 (UBX domain protein 6)
- Sirt4 (sirtuin 4)
- Arpc5 (actin related protein 2/3 complex, subunit 5)
- Dpf2 (double PHD fingers 2)
- Slc9d1 (solute carrier family 9 member D1)
- Aoc1 (amine oxidase, copper-containing 1)
- Rps28 (ribosomal protein S28)
- Erbin (Erbb2 interacting protein)
- Arl6ip5 (ADP-ribosylation factor-like 6 interacting protein 5)
- Atxn2l (ataxin 2-like)
- Ramp1 (receptor (calcitonin) activity modifying protein 1)
- Slc2a4 (solute carrier family 2 (facilitated glucose transporter), member 4)
- Fcgrt (Fc fragment of IgG receptor and transporter)
- Usp39 (ubiquitin specific peptidase 39)
- Apobec1 (apolipoprotein B mRNA editing enzyme, catalytic polypeptide 1)
- Uhrf1 (ubiquitin-like, containing PHD and RING finger domains, 1)
- Srprb (signal recognition particle receptor, B subunit)
- Ctxn1 (cortexin 1)
- Aqp8 (aquaporin 8)
- Rps29 (ribosomal protein S29)
- Mydgf (myeloid derived growth factor)
- Ogdh (oxoglutarate (alpha-ketoglutarate) dehydrogenase (lipoamide))
- Slc45a3 (solute carrier family 45, member 3)
- Atf6b (activating transcription factor 6 beta)
- Nherf2 (NHERF family PDZ scaffold protein 2)
- Etl4 (enhancer trap locus 4)
- Mgp (matrix Gla protein)
- Cd40 (CD40 antigen)
- Ak3 (adenylate kinase 3)
- Ndufb3 (NADH:ubiquinone oxidoreductase subunit B3)
- Ca4 (carbonic anhydrase 4)
- Letm1 (leucine zipper-EF-hand containing transmembrane protein 1)
- Fbrs (fibrosin)
- Rasd1 (RAS, dexamethasone-induced 1)
- Epn3 (epsin 3)
- Tmem68 (transmembrane protein 68)
- Slc35a4 (solute carrier family 35, member A4)
- Lgals4 (lectin, galactose binding, soluble 4)
- Mttp (microsomal triglyceride transfer protein)
- Gal3st1 (galactose-3-O-sulfotransferase 1)
- Gmpr (guanosine monophosphate reductase)
- Cct5 (chaperonin containing TCP1 subunit 5)
- Megf8 (multiple EGF-like-domains 8)
- Sectm1b (secreted and transmembrane 1B)
- Rab32 (RAB32, member RAS oncogene family)

Identifier: BTO:0000648
Parent terms: part of gastrointestinal tract
Child terms with annotated genes: intestinal mucosa (2); small intestine (33); large intestine (115); intestinal epithelium (2); colorectum (115); ileocecum (1)
